LA16c-313D11.9
Homo sapiens, miEAA, NPInter mature

microRNAs (3):
hsa-miR-103a-2-5p, hsa-miR-296-3p, hsa-miR-326
